Organism: Homo sapiens
Source: Harmonizome dataset DGIdb Drug Targets 2026
Set type: drug
Association: protein-drug associations by data aggregation and curation
Measurement: association by data aggregation

Genes (11):
ARG1, PDE6C, GNB3, PDE5A, ABCC5, NOS3, SLCO2B1, VEGFA, SLCO1B3, ACE, CYP3A4

Set: SILDENAFIL
Link: https://dgidb.org/results?searchType=drug&searchTerms=SILDENAFIL
